PD230349
Homo sapiens, Probes & Drugs

Targets (6):
- APBA1 (amyloid beta precursor protein binding family A member 1): biochemical pActivity 4.91
- CACNA1B (calcium voltage-gated channel subunit alpha1 B): biochemical pActivity 4.91
- CTDSP1 (CTD small phosphatase 1): biochemical pActivity 5.36
- HTT (huntingtin): biochemical pActivity 5.45
- MAPT (microtubule associated protein tau): biochemical pActivity 4.8
- POLB (DNA polymerase beta): biochemical pActivity 5.3
